Organism: Candidozyma auris
Source: Gene Ontology annotations
Aspect: biological process
Evidence codes: IEA electronic annotation

Genes annotated directly (1):
- B9J08_002223: acts upstream of or within, IEA

GO term: positive regulation of ascospore-type prospore membrane formation
Any process that activates or increases the frequency, rate or extent of formation of an ascospore-type prospore membrane.
Identifier: GO:1903024
Synonyms: positive regulation of forespore membrane biosynthesis; positive regulation of forespore membrane formation; positive regulation of FSM assembly; positive regulation of FSM biosynthesis; positive regulation of FSM formation; up regulation of ascospore-type prospore membrane assembly
Parent terms: is a positive regulation of cellular component biogenesis; is a positive regulation of cellular component organization; is a positive regulation of ascospore formation; is a regulation of ascospore-type prospore membrane formation
Regulates: positively regulates ascospore-type prospore membrane formation
